Organism: Homo sapiens
Source: DisGeNET, all sources
Class: Neoplastic Process

Score below 0.1, mostly text-mined (9):
GNAS CD34 DCN DDIT3 EWSR1 FOLH1 FUS KRAS TP53

Disease: Intramuscular Myxoma
UMLS: C1334260
